Set: RNA polymerase II complex, incomplete (CDK8 complex), chromatin structure modifying
Species: Homo sapiens
Database: Harmonizome dataset CORUM Protein Complexes
Link: http://mips.helmholtz-muenchen.de/genre/proj/corum/complexdetails.html?id=3067
Set type: protein complex
Association: protein-protein complex associations from curated complexes
Measurement: association by literature curation

Genes (8):
- CCNC (cyclin C)
- MED21 (mediator complex subunit 21)
- CCNH (cyclin H)
- GTF2F1 (general transcription factor IIF subunit 1)
- CDK8 (cyclin dependent kinase 8)
- SMARCC1 (SWI/SNF related BAF chromatin remodeling complex subunit C1)
- SMARCB1 (SWI/SNF related BAF chromatin remodeling complex subunit B1)
- SMARCC2 (SWI/SNF related BAF chromatin remodeling complex subunit C2)
